ZNF428
Homo sapiens, miEAA, miRTarBase mature

microRNAs (12):
hsa-miR-146a-3p hsa-miR-18a-3p hsa-miR-329-3p hsa-miR-362-3p hsa-miR-3941 hsa-miR-4539 hsa-miR-4714-5p hsa-miR-5683 hsa-miR-585-5p hsa-miR-602 hsa-miR-603 hsa-miR-8485
